Organism: Rattus norvegicus
Source: PathWhiz, Enrichment Map gene sets
Note: members projected from human orthologs

Genes (39):
- Cacnb1 (calcium voltage-gated channel auxiliary subunit beta 1)
- Kcnj4 (potassium inwardly-rectifying channel, subfamily J, member 4)
- Kcnj11 (potassium inwardly-rectifying channel, subfamily J, member 11)
- Adrb1 (adrenoceptor beta 1)
- Kcnj5 (potassium inwardly-rectifying channel, subfamily J, member 5)
- Slc8a1 (solute carrier family 8 member A1)
- Atp1a1 (ATPase Na+/K+ transporting subunit alpha 1)
- Kcnj3 (potassium inwardly-rectifying channel, subfamily J, member 3)
- Atp1b3 (ATPase Na+/K+ transporting subunit beta 3)
- Tpm2 (tropomyosin 2)
- Fxyd2 (FXYD domain-containing ion transport regulator 2)
- Prkaca (protein kinase cAMP-activated catalytic subunit alpha)
- Cacna2d2 (calcium voltage-gated channel auxiliary subunit alpha2delta 2)
- Atp1b1 (ATPase Na+/K+ transporting subunit beta 1)
- Abcc9 (ATP binding cassette subfamily C member 9)
- Cacna1h (calcium voltage-gated channel subunit alpha1 H)
- Kcnq1 (potassium voltage-gated channel subfamily Q member 1)
- Dlg1 (discs large MAGUK scaffold protein 1)
- Kcne1 (potassium voltage-gated channel subfamily E regulatory subunit 1)
- Hcn4 (hyperpolarization activated cyclic nucleotide-gated potassium channel 4)
- Chrm2 (cholinergic receptor, muscarinic 2)
- Sntb1 (syntrophin, beta 1)
- Kcnj8 (potassium inwardly-rectifying channel, subfamily J, member 8)
- Atp1a2 (ATPase Na+/K+ transporting subunit alpha 2)
- Atp2a2 (ATPase sarcoplasmic/endoplasmic reticulum Ca2+ transporting 2)
- Kcnk1 (potassium two pore domain channel subfamily K member 1)
- Atp1b2 (ATPase Na+/K+ transporting subunit beta 2)
- Kcne2 (potassium voltage-gated channel subfamily E regulatory subunit 2)
- Scn5a (sodium voltage-gated channel alpha subunit 5)
- Kcna5 (potassium voltage-gated channel subfamily A member 5)
- Snta1 (syntrophin, alpha 1)
- Atp1a4 (ATPase Na+/K+ transporting subunit alpha 4)
- Atp1a3 (ATPase Na+/K+ transporting subunit alpha 3)
- Cacna1g (calcium voltage-gated channel subunit alpha1 G)
- Kcnd3 (potassium voltage-gated channel subfamily D member 3)
- Kcnh2 (potassium voltage-gated channel subfamily H member 2)
- Kcnj2 (potassium inwardly-rectifying channel, subfamily J, member 2)
- Cacna1c (calcium voltage-gated channel subunit alpha1 C)
- Abcc8 (ATP binding cassette subfamily C member 8)

Pathway: Metoprolol Action Pathway
Identifier: PW000370
